Gene list: PMC10130690-mmc3.xlsx-S6B Down mPCa Vs PCa-The Down-Regulated Genes In Metastasis Group Compared To Primary Group
Species: Homo sapiens
Database: Enrichr library Rummagene signatures
Study: PMC10130690
Set type: gene sets mined from supplementary tables of open-access papers
Resource: https://rummagene.com/

Labelled down (127):
HLA-DRB1, SLC22A25, BEND4, FAM135B, HLA-DQA1, RPS3A, DMXL1, ADAMTSL1, GPM6A, OTULINL, BANK1, GLIPR2, SLCO1A2, HLA-DQA2, FABP5, ACADL, FYB2, RPL26L1, THSD7A, ADGRL2, HPGD, RPL17, CHST2, SELENOP, PKNOX2,
SLC26A7, SFTPA2, ADRB1, HLA-DRB3, FUT9, USP9Y, TNFAIP8, MRPS27, SORD, RANBP2, SLC16A10, PDE10A, WNT11, PRTG, PI15, HLA-DRB5, KCNMB2, SMS, RPS6, ELOVL2, S1PR3, MEGF10, RPL8, FRMPD2B, FAM13C,
ANK3, SLC16A1, PEX5L, HLA-DRB4, FABP5P3, MAP2, OPRK1, SDK1, ELF5, SOCS2, TMEM150C, LBH, CYP1B1, AK5, ST6GALNAC5, PARM1, UAP1, STK26, SYT1, RPS12, SLC6A11, TMCC3, ANPEP, TTC29, PTGFR,
IMPA1, VGLL3, HMGCS2, RASSF6, MAPK4, ELOVL7, SLC16A9, EIF3E, MYBPC1, SFTPA1, FRMPD2, RPS18, SLC39A6, MCCC2, RPL22L1, COL12A1, DMRTA1, IGF1, ADD3, RPS5, PTPRM, RLN2, VXN, ADGRG2, SPON2,
NTNG2, POPDC1, RPS8, ALOX15B, CHGA, RPL12, YIPF1, RIC8B, KITLG, LRRTM4, SLC10A5, SLC22A10, RPL26, RYR2, SLC45A2, RPS27, ZNF697, MME, SESN3, RPL7, CCSER1, CAMK2N1, SLC39A8, SLC22A9, RLN1,
PCDH20, ADHFE1
